Disease: MEDNIK syndrome
Species: Xenopus tropicalis
Database: Alliance of Genome Resources disease annotations
Description: A syndrome characterized by mental retardation, enteropathy, deafness, peripheral neuropathy, ichthyosis, and keratoderma. It is cause by homozygous mutation in the AP1S1 gene on chromosome 7q22.
Identifier: DOID:0060483
Synonyms: AP1S1-RELATED CONDITION; EKV3; erythrokeratodermia variabilis 3; erythrokeratodermia variabilis, Kamouraska type; impaired intellectual development, enteropathy, deafness, peripheral neuropathy, ichthyosis, and keratoderma; MEDNIK
Parent terms: is a erythrokeratodermia variabilis; is a syndrome
Evidence codes: IEA electronic annotation

Associated genes (1):
- ap1s1 (adaptor related protein complex 1 subunit sigma 1): implicated via orthology, IEA based on AP1S1 (Hsa)
